Organism: Homo sapiens
Source: DisGeNET, all sources
Class: Mental or Behavioral Dysfunction

Score 0.3 or more (17):
- HRH3 (histamine receptor H3)
- APP (amyloid beta precursor protein)
- CSF2 (colony stimulating factor 2)
- IL6 (interleukin 6)
- NGF (nerve growth factor)
- SIGMAR1 (sigma receptor chaperone 1)
- AVP (arginine vasopressin)
- GNAI1 (G protein subunit alpha i1)
- GNAI3 (G protein subunit alpha i3)
- GRP (gastrin releasing peptide)
- IL1A (interleukin 1 alpha)
- IL2 (interleukin 2)
- PDYN (prodynorphin)
- POMC (proopiomelanocortin)
- PREP (prolyl endopeptidase)
- TAC1 (tachykinin precursor 1)
- TRH (thyrotropin releasing hormone)

Score 0.1 to 0.3 (7):
BCHE, DRD3, GJA1, HTR7, APOE, BDNF, POFUT3

Score below 0.1, mostly text-mined (149):
ACHE MAPT PSEN1 TARDBP RBBP4 CREB1 NFE2L2 PVALB ADM CNR1 FUS GABPA GSK3B MTHFR PSEN2 SST STAT3 LGI1 SIRT1 ABAT ACTB PARP1 AGER JAG1 ALAD
ALDH2 BGLAP CALB1 CASP1 CASP2 CASP3 CD38 CDK5 CETP CHD3 CHRM1 CRK CRYGD MAPK14 CSF1R CSN2 CTNNB1 CTSB CX3CR1 DLG4 EGFR EPHB2 ERBB2 F2R FANCE
FGF14 FMR1 FOLH1 MTOR GABRA5 GAD1 GAD2 GATA3 GRIA2 GRIN2B GRM2 GRM3 HMGB1 HSD11B1 HSF1 HSP90AA1 IGF1 IGF1R IL7 IRS1 ITGAM ITGB2 KCNMA1 LAMC2 LEP
LNPEP MBP RNR2 NQO2 NTF3 NTRK2 PDE4A PDGFB PNOC PRKAA1 PRKAA2 PRKAB1 MAPK1 MAPK8 PRTN3 PTGER1 PTPN1 PTS RAC1 S100A9 SNCA SOD1 SULT1A3 TFF1 TNF
TRPV1 SLBP AIMP2 ANP32A SUCLA2 NR1I2 KL NRXN2 GRAP2 NTN1 LILRB2 AHSA1 NEU3 NMU GADD45G BTG3 TUSC2 FASTKD2 NLGN1 WWC1 CRTC1 TNFRSF13B BACE1 RNF19A SIN3A
POLDIP2 WWOX CD244 ADAM22 TREM2 ATF7IP CPAP DPYSL5 ACKR3 ELOVL6 FSD1 SLC52A2 FSD1L PTPN5 NLRP3 PWAR1 TAS2R64P MIR142 SULT1A4 MIR423 ECT BACE1-AS SLX1A-SULT1A3 LINC02605

Disease: Amnesia
UMLS: C0002622
